microRNA set: ARHGAP42
Species: Homo sapiens
Database: miEAA, NPInter mature

microRNAs (1):
hsa-miR-221-3p
